Pathway: Canonical Wnt signaling pathway
Species: Rattus norvegicus
Database: NCI-Nature Pathway Interaction Database, Enrichment Map gene sets
Note: members projected from human orthologs

Genes (19):
- Apc (APC regulator of WNT signaling pathway)
- Axin1 (axin 1)
- Cav1 (caveolin 1)
- Csnk1g1 (casein kinase 1, gamma 1)
- Ctnnb1 (catenin beta 1)
- Cul3 (cullin 3)
- Dvl1 (dishevelled segment polarity protein 1)
- Dvl3 (dishevelled segment polarity protein 3)
- Fzd5 (frizzled class receptor 5)
- Gsk3a (glycogen synthase kinase 3 alpha)
- Gsk3b (glycogen synthase kinase 3 beta)
- Klhl12 (kelch-like family member 12)
- Lrp6 (LDL receptor related protein 6)
- Nkd2 (NKD inhibitor of WNT signaling pathway 2)
- Pi4k2a (phosphatidylinositol 4-kinase type 2 alpha)
- Pip5k1b (phosphatidylinositol-4-phosphate 5-kinase type 1 beta)
- Ppp2r5a (protein phosphatase 2, regulatory subunit B', alpha)
- Ranbp3 (RAN binding protein 3)
- Wnt3a (Wnt family member 3A)
